Androctonus australis: curated Gene Ontology annotations
Source: UniProt-GOA
Evidence codes: EXP inferred from experiment; IDA direct assay; ISS sequence or structural similarity

extracellular region (cellular component, GO:0005576)
- C0HLZ5 (Tetrascorpin-1): located in, EXP PMID:34946686
- P01497 (Beta-insect excitatory toxin 1): located in, EXP PMID:7174197; located in, EXP PMID:2334710
- P86436 (Chlorotoxin-like peptide AaCtx): located in, EXP PMID:21262299
- aaF1CA26 (Toxin-like peptide AaF1CA26): located in, ISS
- P60233 (Potassium channel toxin alpha-KTx 15.1): located in, EXP PMID:11018665
- Q4LCT1 (Toxin-like peptide AaF1CA7): located in, ISS
- P45658 (Toxin Aah4): located in, EXP PMID:1344902
- KTX2 (Potassium channel toxin alpha-KTx 3.5): located in, EXP PMID:7806508
- P69939 (Potassium channel toxin AaTXK-beta): located in, EXP PMID:24019223
- Q867F4 (Potassium channel toxin alpha-KTx 15.4): located in, EXP PMID:11018665
- P21150 (Toxin AaHIT4): located in, EXP PMID:1846301
- Q4LCS8 (Beta-insect toxin AaBTxL1): located in, IDA PMID:15963953
- Q4LCT2 (Toxin-like peptide AaF1CA5): located in, ISS
- Q4LCS9 (Beta-toxin KAaH2): located in, IDA PMID:15656785
- Q4LCT3 (Toxin-like peptide AaF1CA1): located in, ISS
- Q86SD8 (Potassium channel toxin alpha-KTx 15.5): located in, ISS
- P01484 (Alpha-mammal toxin AaH2): located in, IDA PMID:23685008; located in, EXP PMID:4342910
- P15147 (Beta-insect excitatory toxin 2): located in, EXP PMID:2808423
- Q4LCT0 (Beta-toxin KAaH1): located in, IDA PMID:15656785

chloride ion binding (molecular function, GO:0031404)
- P80476 (Hemocyanin AA6 chain): enables, ISS

copper ion binding (molecular function, GO:0005507)
- P80476: enables, ISS

ion channel inhibitor activity (molecular function, GO:0008200)
- aaF1CA26: enables, ISS
- Q4LCT1: enables, ISS
- Q4LCS8: enables, IDA PMID:15963953
- Q4LCT2: enables, ISS
- Q4LCS9: enables, IDA PMID:15656785
- Q4LCT3: enables, ISS
- Q4LCT0: enables, IDA PMID:15656785

potassium channel inhibitor activity (molecular function, GO:0019870)
- Q4LCS9: enables, IDA PMID:15656785
- Q4LCT0: enables, IDA PMID:15656785

sodium channel inhibitor activity (molecular function, GO:0019871)
- Q4LCS8: enables, IDA PMID:15963953
- Q4LCS9: enables, IDA PMID:15656785
- P01484: enables, IDA PMID:23685008
- Q4LCT0: enables, IDA PMID:15656785

toxin activity (molecular function, GO:0090729)
- P01484: enables, IDA PMID:23685008

venom-mediated increase of sensory perception of pain (biological process, GO:0044742)
- P01484: involved in, IDA PMID:23685008

venom-mediated inhibition of voltage-gated sodium channel activity (biological process, GO:0044493)
- P01484: involved in, IDA PMID:23685008

venom-mediated perturbation of transmission of nerve impulse (biological process, GO:0044487)
- P01484: involved in, IDA PMID:23685008
